positive regulation of macrophage derived foam cell differentiation
Gallus gallus, Gene Ontology annotations

Any process that increases the rate, frequency or extent of macrophage derived foam cell differentiation. Macrophage derived foam cell differentiation is the process in which a macrophage acquires the specialized features of a foam cell. A foam cell is a type of cell containing lipids in small vacuoles and typically seen in atherosclerotic lesions, as well as other conditions.

Identifier: GO:0010744
Parent terms: is a regulation of macrophage derived foam cell differentiation; is a positive regulation of cell differentiation
Regulates: positively regulates macrophage derived foam cell differentiation
Aspect: biological process
Evidence codes: IEA electronic annotation

Genes annotated directly: involved in, IEA (6):
- AGTR1 (angiotensin II receptor type 1)
- AGT (angiotensinogen)
- CD36 (CD36 molecule)
- PRKCH (protein kinase C eta)
- APOB (apolipoprotein B)
- NFKB1 (nuclear factor kappa B subunit 1)
